# HOXA7 (homeobox A7)

Organism: Homo sapiens
Source: ChEA3 tissue library, retina
Content: genes co-expressed with the factor in samples of this tissue

Co-expressed genes (300):
HOXB2 HOXA4 HOXA5 HOXB3 HOXB4 HOXB5 ICAM5 HOXB6 SLFN11 HOXA6 ABCC4 PTGS1 HOXB7 APOBEC3C CAVIN3 FOXL1 HTATIP2 ANXA2R CCDC68 CD109 PRRX2 ALDH1L2 CLDN11 FOXF1 HMGN1P2
ADGRE5 PITX1 MRPS21P9 COL6A3 KDELR3 HOXC6 HHEX SVEP1 CD248 HBD TNFRSF11B AC096921.2 HOXC9 CTD-2522E6.4 GALNT5 ANPEP HOXA3 PPARG SNAI2 CHRM2 SKAP2 RP11-343C2.10 HOXA2 ARID3A RP11-404P21.9
RP11-15E18.5 RIPOR3 FERMT1 TBX3 COL6A2 RPL17P40 RP11-629O1.3 CTC-479C5.11 BARHL1 EMILIN1 CAPG RP13-461N9.2 CITED4 PAMR1 MRGPRF RP11-354B3.1 TRPA1 SECTM1 ANO4 PRKAA1 CD70 SOCS1 TRPV2 PDE5A SHISA3
SFTPA2 LY6E RPL31P58 ACTG2 ALPK2 IL18R1 GPR20 GCNT7 IL27RA RP11-100G15.10 COL7A1 GOLPH3 BDKRB2 AL049758.2 SFTPA1 HMSD CTC-421K24.1 ANGPT1 PCOLCE COL4A6 AKIRIN1P2 C20orf144 TEX29 HGF RP11-21G15.1
CTD-2036J7.1 CRIP1 SLC35G6 GNL3L CYBA CCN4 AC012362.3 NNMT FDPSP7 NSUN2 COLGALT1 HOXD11 TNC PLAU CD37 THSD4 HOXC10 PDGFRA RP11-145E5.5 PRTN3 SLC1A5 IL1R1 RP1-315G1.1 LY6K FGFR4
COL1A2 NDUFB4P1 S1PR2 DPP4 LPAR1 H1-12P CGAS TRANK1 WNT5A BIRC3 DNAJC21 AL356585.1 AL356585.2 OSMR COX6CP1 HOXD9 RP5-1041C10.3 HOXC5 RP11-1021N1.1 SNRPGP5 SLC16A5 BICC1 C19orf33 NPNT LBX2
LAMB3 AC012314.19 H2BC10 H2BC12 TNFSF18 AP001258.5 OTULIN RP11-686G8.1 CTD-2165H16.3 RP5-827A12.2 MTG2 H2BC7 CPED1 RP11-1029M24.4 NOTUM RBBP8P1 FGL1 RP11-75A9.3 RP11-501C14.7 RP11-269G24.8 H3P26 PLEK2 AL022578.1 CEP72 RASL11A
RP3-522J7.5 ACP4 RP11-626I20.1 AC002366.3 ADAMTS2 SFN DENND3 WNT7B TMEM119 EIF5P2 TMEM200B RELB KLRC3 RP13-26D14.2 VMP1 TNFRSF10A RAC2 RP11-84A14.6 HSD17B10 HOXA9 EIF3FP1 HOXC13 TPBG FRMD8 HIGD1AP6
TARS1 TNFSF15 TNFAIP2 BRIX1 CTD-2228K2.1 KISS1 KRT18P5 RP3-408N23.4 PDCD6 ZNF217 MMP1 FAM133CP JUP MFSD1P1 ABCC3 CCNJP2 TRIO NDUFB5P2 ETV4 RP11-613C6.4 PTGER2 S100A11 BDKRB1 ENG TFRC
ZC3HAV1 ZNF469 RP11-686D22.7 VWDE TEKTIP1 POU5F1P5 ASLP1 AKR1B1 P2RX5 GPRC5D RP11-429A20.2 KAZALD1 BAIAP2L1 RP3-405J10.2 TYMP RP11-87N3.6 PRELID3BP7 CT62 RP11-383F6.1 NUP155 RP11-349G13.1 TSR1 RBPMSLP RGS17P1 LTBP1
HOXD10 H2AC19 PROB1 TMPRSS9 S100A6 HELZ2 TNFSF9 NDUFA3P1 PGAM1P7 RP1-224A6.8 MICB ARHGAP45 RP11-252A24.8 STK10 IGFL1P1 MFSD12 EREG TLR6 CLEC11A RAB42 LRP5L AC016549.1 ITGA2 GRK5 RP11-182I10.1
EFNA1 RP1-168P16.3 NDUFA9P1 RPS6KA1 CASP4 RP11-635N19.2 RP11-5P18.1 SYT12 ADGRG6 UBE2V2P4 PSORS1C2 RP11-479G22.7 ITGB3 RPL23AP70 CDC25B RP5-967N21.7 HRH1 AREG RP1-47A17.1 RP11-162A12.3 WDR70 RP11-447H19.4 METTL21AP1 CTD-2210A23.1 MOB3C
